Gene list: chemical synaptic transmission (GO:0007268)
Species: Caenorhabditis elegans
Database: WormEnrichr library GO Biological Process GeneRIF
Set type: genes linked to the term through PubMed papers that mention both

Genes (10):
arl-8, cmk-1, glr-1, lis-1, syd-2, syd-9, unc-10, unc-104, unc-13, unc-4
